PKACA/Prkaca
Rattus norvegicus, PTMsigDB

Category: kinase substrate sites curated by PhosphoSitePlus

Substrates and sites (80):
- Acaca (acetyl-CoA carboxylase alpha): S77; S1200
- Aqp2 (aquaporin 2): S269; S261; S264; S256
- Atp1a1 (ATPase Na+/K+ transporting subunit alpha 1): S943
- Bad (BCL2-associated agonist of cell death): S156; S137; S113
- Cacna1c (calcium voltage-gated channel subunit alpha1 C): S1927
- Cacng2 (calcium voltage-gated channel auxiliary subunit gamma 2): T321
- Camkk1 (calcium/calmodulin-dependent protein kinase kinase 1): T108; S458
- Camkk2 (calcium/calmodulin-dependent protein kinase kinase 2): T144
- Cbx3 (chromobox 3): S93
- Cebpb (CCAAT/enhancer binding protein beta): S105; S240
- Chrna7 (cholinergic receptor nicotinic alpha 7 subunit): S365
- Clip1 (CAP-GLY domain containing linker protein 1): S311
- Creb1 (cAMP responsive element binding protein 1): S133
- Dctn1 (dynactin subunit 1): S19
- Dnajc5 (DnaJ heat shock protein family (Hsp40) member C5): S10
- Dnm1l (dynamin 1-like): S656
- Eef2k (eukaryotic elongation factor-2 kinase): S365; S499
- Fbp1 (fructose-bisphosphatase 1): S357; S342
- Fxyd1 (FXYD domain-containing ion transport regulator 1): S88
- Gata4 (GATA binding protein 4): S261
- Gria1 (glutamate ionotropic receptor AMPA type subunit 1): S863
- Gria4 (glutamate ionotropic receptor AMPA type subunit 4): S862
- Grik2 (glutamate ionotropic receptor kainate type subunit 2): S856; S868
- Grm2 (glutamate metabotropic receptor 2): S843; S675
- Grm3 (glutamate metabotropic receptor 3): S845
- Gsk3a (glycogen synthase kinase 3 alpha): S21
- Gsk3b (glycogen synthase kinase 3 beta): S9
- Hmgcr (3-hydroxy-3-methylglutaryl-CoA reductase): S871
- Hspb6 (heat shock protein family B (small) member 6): S16
- Ipo13 (importin 13): S193
- Kcna4 (potassium voltage-gated channel subfamily A member 4): S229
- Lipe (lipase E, hormone sensitive type): S960; S863; S959; S865
- Myf6 (myogenic factor 6): S221; S220; S89
- Nefl (neurofilament light chain): S42; S50; S436; S13; S3
- Nefm (neurofilament medium chain): S2; S609; S604; S767; S667; S47
- Nf2 (NF2, moesin-ezrin-radixin like (MERLIN) tumor suppressor): S514
- Nppa (natriuretic peptide A): S128
- Npr3 (natriuretic peptide receptor 3): T505
- Nr4a1 (nuclear receptor subfamily 4, group A, member 1): S350; S340
- P04176: S16
- P04800: S393
- P12336: S503; S489; T510; S501
- P23441: T9
- P35234: S49
- P52191: S417
- Pak1 (p21 (RAC1) activated kinase 1): T422
- Pdc (phosducin): S73
- Pde3b (phosphodiesterase 3B): S302
- Pde4b (phosphodiesterase 4B): S133
- Pex5l (peroxisomal biogenesis factor 5-like): S237
- Pln (phospholamban): S16
- Pou1f1 (POU class 1 homeobox 1): T220; S115
- Ppp1r12a (protein phosphatase 1, regulatory subunit 12A): S669
- Ppp1r1a (protein phosphatase 1, regulatory (inhibitor) subunit 1A): T35
- Ppp1r9a (protein phosphatase 1, regulatory subunit 9A): S461
- Prkaa1 (protein kinase AMP-activated catalytic subunit alpha 1): S496
- Prl (prolactin): S206
- Q6LED0: S10
- Q99JE6: S1105
- Q9QYW1: T327; S312; T348; S332
- Rela (RELA proto-oncogene, NF-kB subunit): S276
- Rims1 (regulating synaptic membrane exocytosis 1): S413
- Rph3a (rabphilin 3A): S234
- Ryr2 (ryanodine receptor 2): S2021; S2798
- Scn2a (sodium voltage-gated channel alpha subunit 2): S610; S554; S573; S623; S687
- Scn5a (sodium voltage-gated channel alpha subunit 5): S526; S529
- Shank3 (SH3 and multiple ankyrin repeat domains 3): S685
- Slc14a2 (solute carrier family 14 member 2): S486
- Slc38a3 (solute carrier family 38, member 3): S52
- Slc9a3 (solute carrier family 9 member A3): S552; S605
- Snap25 (synaptosome associated protein 25): T138
- Stmn1 (stathmin 1): S63; S16
- Stmn2 (stathmin 2): S97; S50
- Syn1 (synapsin I): S9
- Syn2 (synapsin II): S10
- Syn3 (synapsin III): S9
- Syt7 (synaptotagmin 7): S103
- Th (tyrosine hydroxylase): S40
- Thop1 (thimet oligopeptidase 1): S644
- Tnp2 (transition protein 2): S109; T101
